Organism: Homo sapiens
Source: miEAA, miRTarBase mature

microRNAs (34):
hsa-miR-556-3p hsa-miR-4279 hsa-miR-6872-3p hsa-miR-4722-3p hsa-miR-6821-3p hsa-miR-550a-3-5p hsa-miR-5089-5p hsa-miR-6727-3p hsa-miR-485-3p hsa-miR-767-5p hsa-miR-4438 hsa-miR-619-5p hsa-miR-874-5p hsa-miR-3157-5p hsa-miR-640 hsa-miR-6747-3p hsa-miR-6504-3p hsa-miR-378a-5p hsa-miR-550a-5p hsa-miR-7151-3p hsa-miR-1271-3p hsa-miR-539-3p hsa-miR-4740-3p hsa-miR-6790-3p hsa-miR-661
hsa-miR-125a-3p hsa-miR-3934-5p hsa-miR-764 hsa-miR-1976 hsa-miR-6778-3p hsa-miR-6807-5p hsa-miR-6512-5p hsa-miR-4735-5p hsa-miR-3116

microRNA set: ANKRD62
